Set: TG(22:1(13Z)/18:1(11Z)/20:4(8Z,11Z,14Z,17Z))
Species: Homo sapiens
Database: Harmonizome dataset HMDB Metabolites of Enzymes
Link: http://www.hmdb.ca/metabolites/HMDB51573
Set type: metabolite
Association: protein-metabolite associations by manual literature curation
Measurement: association by literature curation

Genes (34):
- MOGAT1 (monoacylglycerol O-acyltransferase 1)
- PNLIP (pancreatic lipase)
- P4HB (prolyl 4-hydroxylase subunit beta)
- MTTP (microsomal triglyceride transfer protein)
- CPT1B (carnitine palmitoyltransferase 1B)
- LIPE (lipase E, hormone sensitive type)
- CEL (carboxyl ester lipase)
- APOB (apolipoprotein B)
- DGAT2 (diacylglycerol O-acyltransferase 2)
- APOC3 (apolipoprotein C3)
- CD36 (CD36 molecule (CD36 blood group))
- LIPC (lipase C, hepatic type)
- APOA1 (apolipoprotein A1)
- LPL (lipoprotein lipase)
- PLB1 (phospholipase B1)
- APOA4 (apolipoprotein A4)
- PNPLA4 (patatin like domain 4, phospholipase and triacylglycerol lipase)
- MOGAT2 (monoacylglycerol O-acyltransferase 2)
- SLC27A1 (solute carrier family 27 member 1)
- MGLL (monoglyceride lipase)
- CETP (cholesteryl ester transfer protein)
- CPT2 (carnitine palmitoyltransferase 2)
- PNLIPRP2 (pancreatic lipase related protein 2 (gene/pseudogene))
- PNLIPRP1 (pancreatic lipase related protein 1)
- LIPG (lipase G, endothelial type)
- MOGAT3 (monoacylglycerol O-acyltransferase 3)
- DGAT1 (diacylglycerol O-acyltransferase 1)
- APOE (apolipoprotein E)
- LIPF (lipase F, gastric type)
- PNPLA3 (patatin like domain 3, 1-acylglycerol-3-phosphate O-acyltransferase)
- CPT1A (carnitine palmitoyltransferase 1A)
- LIPA (lipase A, lysosomal acid type)
- APOA5 (apolipoprotein A5)
- CES1 (carboxylesterase 1)
